Set: barth syndrome
Species: Homo sapiens
Database: Harmonizome dataset DISEASES Text-mining Gene-Disease Association Evidence Scores
Description: A lipid metabolism disorder that has_material_basis_in X-linked inheritance of the tafazzin gene and is characterized by decreased production of an enzyme required to produce cardiolipin. (Human Disease Ontology, DOID_0050476)
Set type: disease
Association: gene-disease associations from automated text-mining of biomedical literature
Measurement: association by text-mining

Genes (55):
TAFAZZIN, DNAJC19, CDS1, DTNA, SERAC1, AUH, AMPD1, TMEM70, OPA3, LCLAT1, LDB3, DNASE1L1, TIMM23, LINC00207, AGK, FKBP1A, SNTA1, HCCS, FA2H, LMNA, MYH7, MYBPC3, BID, MMACHC, LPIN1,
DMPK, POLG, ALDH3A2, MYH6, PNPLA2, NHLRC1, PLA2G6, PNPLA6, LMX1B, CASP8, CNBP, CHKA, MPV17, SGCD, NPTX2, FBN2, ACO2, PLA2G1B, BGN, NR0B1, CS, DIABLO, TTR, TNNT2, SCN5A,
PHB2, ANXA5, TPM1, DMD, PMP22
